# ZNF778

Organism: Homo sapiens
Source: miEAA, NPInter mature

microRNAs (10):
- hsa-miR-34a-3p
- hsa-miR-3160-3p
- hsa-miR-450b-3p
- hsa-miR-34b-3p
- hsa-miR-449c-3p
- hsa-miR-34c-3p
- hsa-miR-449b-3p
- hsa-miR-153-3p
- hsa-miR-449a
- hsa-miR-219a-1-3p
